embryonic epithelial tube formation (GO:0001838)
Drosophila melanogaster, FlyEnrichr library GO Biological Process GeneRIF

Set type: genes linked to the term through PubMed papers that mention both

Genes (16):
Cad99C, crb, ed, Fas3, gammaCOP, mirr, Pax, Ptp10D, Ptp4E, Rab9, sano, sdt, serp, shi, tnc, ttk
